Organism: Homo sapiens
Source: miEAA, NPInter mature

microRNAs (124):
- hsa-miR-33b-3p
- hsa-miR-26a-1-3p
- hsa-miR-373-3p
- hsa-miR-134-5p
- hsa-miR-378a-3p
- hsa-miR-562
- hsa-miR-374a-3p
- hsa-miR-4255
- hsa-miR-301b-3p
- hsa-miR-381-3p
- hsa-miR-670-3p
- hsa-miR-520g-3p
- hsa-miR-527
- hsa-miR-410-3p
- hsa-miR-518a-3p
- hsa-miR-23b-3p
- hsa-miR-125b-5p
- hsa-miR-502-5p
- hsa-miR-155-3p
- hsa-miR-186-3p
- hsa-miR-885-3p
- hsa-miR-141-3p
- hsa-miR-513a-3p
- hsa-miR-154-3p
- hsa-miR-1224-3p
- hsa-miR-33a-3p
- hsa-miR-129-5p
- hsa-miR-302b-3p
- hsa-miR-219a-5p
- hsa-miR-302d-3p
- hsa-miR-516b-3p
- hsa-miR-30d-3p
- hsa-miR-26a-2-3p
- hsa-miR-29a-3p
- hsa-miR-3123
- hsa-miR-508-3p
- hsa-miR-4735-5p
- hsa-miR-429
- hsa-miR-892c-3p
- hsa-miR-548d-3p
- hsa-miR-1914-3p
- hsa-miR-124-3p
- hsa-miR-4500
- hsa-miR-379-3p
- hsa-miR-130a-3p
- hsa-miR-23c
- hsa-miR-502-3p
- hsa-miR-30e-3p
- hsa-miR-346
- hsa-miR-3189-3p
- hsa-miR-501-3p
- hsa-miR-129-2-3p
- hsa-miR-877-3p
- hsa-miR-300
- hsa-miR-520f-3p
- hsa-miR-142-3p
- hsa-miR-4282
- hsa-miR-96-3p
- hsa-miR-18a-3p
- hsa-miR-30c-1-3p
- hsa-miR-301a-3p
- hsa-miR-487a-3p
- hsa-miR-3115
- hsa-miR-548m
- hsa-miR-23a-3p
- hsa-miR-605-5p
- hsa-miR-454-3p
- hsa-miR-19b-1-5p
- hsa-miR-18b-5p
- hsa-miR-616-3p
- hsa-miR-30b-3p
- hsa-miR-362-3p
- hsa-miR-148a-3p
- hsa-miR-29b-2-5p
- hsa-miR-520h
- hsa-miR-136-3p
- hsa-miR-618
- hsa-miR-655-3p
- hsa-miR-200b-5p
- hsa-miR-361-3p
- hsa-miR-3187-3p
- hsa-miR-2115-3p
- hsa-miR-148b-3p
- hsa-miR-409-5p
- hsa-miR-7-1-3p
- hsa-miR-125a-3p
- hsa-miR-200b-3p
- hsa-miR-548g-3p
- hsa-miR-4676-3p
- hsa-miR-4458
- hsa-miR-19a-3p
- hsa-miR-516a-3p
- hsa-miR-106a-3p
- hsa-miR-219a-1-3p
- hsa-miR-493-5p
- hsa-miR-302c-3p
- hsa-miR-506-3p
- hsa-miR-582-3p
- hsa-miR-548x-3p
- hsa-miR-374c-5p
- hsa-miR-4319
- hsa-miR-593-3p
- hsa-miR-3122
- hsa-miR-140-3p
- hsa-miR-324-3p
- hsa-miR-27b-3p
- hsa-miR-654-3p
- hsa-miR-491-3p
- hsa-miR-196b-3p
- hsa-miR-130b-3p
- hsa-miR-374b-3p
- hsa-miR-4269
- hsa-miR-3118
- hsa-miR-452-3p
- hsa-miR-1913
- hsa-miR-630
- hsa-miR-412-3p
- hsa-miR-200c-3p
- hsa-miR-200a-5p
- hsa-miR-32-3p
- hsa-miR-587
- hsa-miR-3143
- hsa-miR-1200
- hsa-miR-607

microRNA set: ZNF518A
